# Pediatric Ependymoma

Organism: Homo sapiens
Source: miEAA, HMDD precursor

microRNAs (4):
hsa-mir-139, hsa-mir-299, hsa-mir-495, hsa-mir-543
